Gene list: KARPAS-45 (part 2 of 3)
Species: Homo sapiens
Database: Harmonizome dataset COSMIC Cell Line Gene Mutation Profiles
Description: disease: leukemia, T cell (Cell Line Ontology, CLO_0007067)
Set type: cell line
Association: gene-cell line associations by mutation of gene in cell line
Measurement: gene mutation by data aggregation

Genes, continued:
HIVEP3, ACIN1, TREH, INTS3, PPP1R16B, CYLD, ADGRD2, CAPG, PLAA, FBXO30, CACNA1F, ZKSCAN3, SUPT6H, PRR5, PRUNE1, PLEKHB1, MED25, NF2, MYBPC1, ATM, NDUFV3, NHSL1, CLCC1, IPO9, CAMSAP1,
LRP2, MYO9A, ADGRE1, CAST, HSD17B14, SRPX, PHF7, PCDH17, ATP2C2, JAK3, CES2, S1PR2, TRIP10, TRAPPC9, ATP6V0D2, SLC25A28, RPL10A, ITGA4, TLN1, PLEKHF1, HSD17B4, MARCHF4, NAT8, H2BC9, NLRP8,
GRAP2, ZFP62, PDK4, ITPR3, TLE2, CABLES2, SH2D3C, NTRK3, LMO4, C6, ALAD, DTNB, RPL6, CEP97, DCC, DLX3, HIGD1B, IMPA1, GLYCTK, GPR162, PARD3, TSPAN10, MBOAT7, SEMA3C, AXDND1,
ABHD16A, TUBB, TRPM7, ABCB8, DBN1, SF3A2, HDAC2, ACY1, SBNO2, CUEDC1, CSAD, SP8, OPRD1, RPS11, MMP25, PCDHGA8, PTGES3L, EPHA2, HS6ST2, TMTC2, NRP2, R3HCC1, CIZ1, ASF1B, GTPBP4,
SEC16B, ZNF175, SFPQ, CPS1, SLC25A25, TAB1, DGKI, PDZD8, DHX34, PBX2, FLNC, FGFR2, DROSHA, PIWIL2, ZNF689, MYBL2, MRPL1, OR51V1, LEFTY1, SLC38A7, FTSJ3, SLC6A18, APEX1, SFI1, CCDC15,
XRCC6, SAXO2, FADS2, TTLL12, TENM4, GPR179, PGR, CEACAM4, GPKOW, GJB1, EIF4B, IMPDH1, NFE2, CPQ, TTYH3, MBD6, PLXNA1, FBN2, ADAMTSL2, CDK5RAP2, TRIM15, CDH1, TRAPPC10, ANKRA2, NR4A2,
TERT, SLTM, BACE1, WDR19, SYNE3, STK36, EIF3D, CAMTA1, SCRIB, TUBAL3, GBP2, MLKL, GPR18, ASNS, AQP2, DNAJC2, TTC7B, H6PD, SOX17, MAP2K4, NOMO1, BUB1B, CORO1C, INTS7, COG4,
MYO10, RAI1, ITIH3, DNAJB13, MST1R, CCND3, TRMT61B, KLF5, TENM1, MASP2, OR2M5, WBP11, EFCAB8, LYPLAL1, ZNF26, TNNI3K, DMRT2, NCDN, MYO7A, FOXJ3, AOAH, GGT6, ST6GALNAC4, DENND10, SLC27A6,
SIN3A, CSRP2, ZFP64, CLSPN, FBXO31, SLC6A3, WDR81, DNAJC10, CDC14A, SVOPL, RMND5B, COLGALT2, ADGRG5, TKFC, GAD1, SCN5A, ADGB, TBC1D31, ROS1, BACE2, CELF4, ANO8, TDRD7, XPO1, BBS1,
GGA3, SYNC, CHKA, GP1BA, OBP2A, AK1, PDZK1, HOXC8, CWF19L2, BRPF1, NT5C, KDM4A, ACAP1, OR5AS1, LINC00544, PDCD2, RAB40C, EPHA10, DGKE, CAPN5, HOMER3, ZNF296, TFAP2C, SLC9A9, ACSBG1,
GSN, NXPH4, GNAT1, DOCK6, NPR2, APLP1, BICRA, APCDD1, CSH2, ZFY, NT5C3B, JTB, CD164L2, PTGDS, SERPINB1, PIGN, SLC22A12, SYMPK, ALK, TTLL9, KLHL26, ABR, GFER, CNKSR1, ART1,
KLHL12, MFRP, LAMA4, UROS, FER1L6, TBC1D7, SEC16A, STOML3, DPH3P1, DUOX2, AFTPH, STT3B, INPPL1, SMG1, SYF2, ZFYVE26, ARRB1, SEC14L3, CREB5, LATS2, SORL1, ARFGEF1, SMG5, GFOD2, ACTC1,
STK31, HPS3, MMP27, RUSC1, FOXC1, PAK1, ARMC2, CHFR, ZC3H4, TDP1, PWWP2A, SGSM2, DLC1, LRRK2, MEMO1P1, NPRL2, PITPNB, KCNH6, ZCWPW1, ITIH2, DZIP1, FMNL1, NR2E1, ZNF446, SLX4,
COL4A2, EDEM2, TMPRSS9, USP25, MUC6, TXNDC12, OR2C1, EEF1G, HDAC1, NRXN3, RAB39B, PCDHA5, KPNA2, RBMX2, OR51F2, TRIM29, AKAP12, OR13F1, SMAP1, DENND2B, UNC13D, BICRAL, FUT8, OR4N4, CALU,
ZNF33A, ZNF835, SLC27A4, RHBDF1, SPATA24, SRPK1, FAM178B, HTR3C, TMPRSS4, QTRT2, KIAA1671, UNC93B6, GAPVD1, ROCK1, GCK, ABHD15, RXRG, LHFPL4, SNX15, TCP1, BMP10, EPPK1, PPEF1, WWP2, HTR5A,
CHD1, ZDHHC19, RXFP4, CARMIL3, STUB1, PRIM1, PLPP1, GRINA, BCKDHA, ANTXR2, SYS1, WNK1, MXRA5, SLC68A1, ST3GAL3, SLC16A3, CD27, PCID2, RXFP1, CRB2, IL34, KIR2DL4, ROR1, CANX, MYH14,
FAT4, PRPF3, TPP1, CDC5L, VPS53, DEPDC1B, COMT, NTRK1, GPC6, DHX9, TESK2, PPIF, MIP, LY75, ARHGAP21, TRIM62, CCDC30, ATP4A, RIF1, RNF123, ZNF280D, AFG2B, ITGAM, VN1R1, FTH1,
TRPM4, TAOK1, SEZ6, CDH20, TBCD, VCPIP1, KIFC1, XK, DDN, MPDZ, BAIAP2, AQP6, TMEM39B, CDH7, TRIM28, SLC16A10, AGAP1, ANKMY1, NPLOC4, PDE6C, MORC2, RANBP9, ANKDD1A, CDH3, DLG5,
KCNK17, ELSPBP1, SLC6A7, STAT5A, CD47, MSH2, PPDPF, GRIN1, GABRR3, CILP, ZNF267, PARP6, ESPN, ACTR10, MMP11, MIOX, ZNF69, NLRC4, LEUTX, SACK1F, PHTF2, SSUH2, SYT4, MFAP3L, RIPK1,
CPSF4L, POTEI, LGR4, CCDC183, RUNX3, DOCK8, HEATR4, AVL9, STAT6, DKK2, PIKFYVE, SBF1, SCAND3, PARK7, HTRA2, CES4A, BOLA3, TENT5A, EFCC1, GRM2, ASB10, PLD4, TANC1, CSNK1E, NPM2,
POMC, STIP1, OCA2, CD14, CLN6, FES, SRC, A4GALT, LLGL1, EIF4A1, MICAL2, GSTA4, CCDC74B, APLP2, NAA60, ZNF354A, SLC52A3, PLCD3, CLIP1, HEATR1, LRRK1, TCF20, BTBD9, ZNF326, DRD3,
GFPT2, POLR2A, RTN2, DGKB, MACF1, LCT, PTCH2, RPL4, CFHR4, MYSM1, APOF, MCM10, GAB3, SLC25A51, MLH3, CHST12, WHR1, OR51J1, RORB, SLC61A1, HNRNPA1, TTC4, DHX29, LMO7, ZNF688,
OTUD7B, GTF2E2, EVPLL, MCM8, FAM234A, USH1G, GDAP1L1, ITGB5, CNMD, DDR2, PLEKHA6, RAVER1, RPS6, BEGAIN, ICE1, LRRC41, EPHB6, TAS2R31, ZNF184, RDH16, MST1, MYORG, NACA, HGSNAT, GIGYF2,
PIK3CG, RELL2, ZNF611, PIK3R3, SLC25A16, POU5F2, FANCM, GRSF1, CEBPZ, QSER1, CD63, VPS13A, ITGA1, LSM4, SEC23B, CHD1L, KLK4, ERLIN2, LMNA, CERS2, DPPA4, NSMCE4A, LBR, WWC1, RFWD3,
ENOSF1, COL5A1, OR10G2, NXNL2, TNS1, SNF8, GPHRA, ELOVL4, GRIN3B, TMEM223, PKP3, RAB3GAP1, SLC28A2, COQ6, ROR2, TNIK, METTL13, ERAP1, MBNL2, IL27RA, FNTB, NACAD, MAGI1, RPP30, SLC16A13,
KCNH3, PNP, PPP1R27, ELAVL1, CC2D1A, RASGRF2, MRPS5, FHDC1, SMPDL3A, FADS1, TSPO2, SLCO6A1, CALD1, HTR1D, GTPBP10, GPRC5D, TDRD6, ANKRD7, FOXQ1, ST3GAL2, AQP10, BMP2K, NPW, ITGA2B, LDLR,
PDE3B, ZRANB2, AARS2, SH2D4B, ZNF502, ADAM12, C9, KMT2D, CORO6, TCHH, EEF2, RECK, HSPA14, COXFA4L2, DHRS4L2, TULP2, OGFOD2, XIRP2, SYT15, CCNE2, EIF2AK4, ZBTB41, SPPL2C, HSD3B2, PAPOLA,
ZNF655, UBR4, EVC2, TMEM222, LTK, RNF40, SCUBE3, PPP1R3D, ATAD3B, NUTM2A, AGBL1, RIPOR1, MRPL21, WSCD2, QSOX1, ZNF334, MYO19, GNB4, VEZF1, TRMT10A, ACSF3, STK10, SLC34A3, ASCC3, CCDC43,
EPHA1, ASPG, FASN, PTMA, CD86, ALPK3, PCDHB14, TREML2, SBK2, OAZ1, ZIC5, VAT1L, SLC16A8, TEX14, DOK4, MINDY3, IFT57, PLCB4, NCR3, MRPL50, SARDH, CEACAM1, NETO1, PRDX3, PHF20,
PLXDC2, LARP7, MCM9, USF1, ARMCX3, CCDC124, RANBP3, ZNF283, VPS28, NEO1, SRPK2, STAP2, OTOF, HNRNPL, POM121, P2RY6, KHDC4, EPS8, MED24, SMARCC1, APOC2, VWA1, TAAR1, PCDHGC5, KRTAP10-1,
MUM1, ATG9B, APOBEC3A, ADGRB2, STK16, ETF1, GJC2, FBXW10, ADAMTS14, FSD2, NFKBIA, UGGT1, OTOP2, GRIP1, ZNF561, CHRM3, CUL3, LRP5, COL9A3, CTCF, VPS72, B4GALNT3, NDUFS7, RAPGEF4, LCN2,
DGAT1, CDH5, CSTF3, POLR1C, ALS2, PAX5, RAD54L, KCNQ5, PLEKHM2, GDF10, EPG5, P3H2, SLC26A5, TNRC18, RANBP17, SLIT3, DDX60, KRTAP23-1, KCND3, NDEL1, TCERG1, HSF4, TRIM55, CEACAM5, WASHC5,
CETP, PTK6, TP73, MC3R, MATCAP1, TIMELESS, SRSF9, RICTOR, NDN, CEP85, SRMS, NABP2, STRN4, CNST, COMMD5, LAMB2, RGS4, ACOX3, ALCAM, SLC25A31, AAMP, HAS2, ZNF608, PLPPR4, CDS1,
TGIF2LX, PXN, VPS13D, NEUROG3, LGI4, A2M, CCT5, ARF1, IRX2, CNIH2, KCNC3, CTNNA1, SLIT2, TMEM127, PPP1R15B, F11, MMEL1, FGF11, NVL, ABCG4, PDLIM7, AHSA1, TMPRSS11E, LYSMD3, DPY19L2,
HES7, PLCE1, KCNA1, NKTR, SYT3, SPMIP8, CHAF1A, MAN1A2, MTERF1, BAG6, SSPN, PLVAP, RNF215, SHE, JPH4, HPS6, HOMER1, SLCO1B7, CCDC14, GBF1, CACNA1G, PEAK1, KIF1B, SIGLEC11, TBC1D2,
MIA3, MTA1, MYO3B, DNAH17, THNSL2, RAD51, KLHL8, ITGB1, POT1, BMPR2, NR2C1, POM121C, PIP5K1C, PLCL2, SLC47A1, FAM110C, NPAS4, IGSF1, TAF3, PPP3CB, SCML4, KIAA1328, RNASE7, SLC3A1, CELSR1,
MYBPC3, SLC22A11, GNAL, MINDY1, SLC25A13, TP53, EHBP1L1, PPP4R3A, SEPHS2, TTYH2, ACTL9, FLG2, CNR1, SYTL2, HMBOX1, OPALIN, SLC29A4, PKHD1L1, IL21R, TBXT, PTPN23, ZNF414, MACO1, CDAN1, NR4A1,
XRCC5, RPS6KA4, MC2R, TMEM71, SPAG5, SIX6, PDZD2, FAM47A, HOXA10, NLRC5, DNAJC14, TAF1L, TRIO, NFATC1, SDF4, CCNA1, PRR14L, SYCE2, KDM5C, PCDHB18P, EIF3I, EVA1B, GLIPR1L1, CXCL14, BBS9,
CDK5RAP1, SPI1, KLC2, CTDNEP1, SOCS5, STXBP1, PIGT, NTNG1, CAPN11, FOXP4, OR4N2, ZNF205, ZNF641, FBXO11, LTBP1, ZFYVE28, RBPJL, CHST11, CPXM2, SEC14L1, MUC2, PIPOX, DHRS1, OVOL3, PRKCI,
KYAT3, ZNF512B, WIPF2, KIAA0930, PLA2G4D, ABCB10, NT5DC2, MARK1, GGT5, TOR2A, ZNF496, MUC21, ZNF25, F2RL3, SCN9A, LETM1, NOXRED1, SDC1, SOX2, PSMB9, IFT25, CTSF, GDPD4, ING4, PSMD2,
CABP4, TRABD, YEATS2, DOCK10, SLC2A11, IQGAP2, SLC29A1, MS4A14, GGA2, TBC1D17, KLB, BCAN, CBX2, ZNF536, SLC12A1, POLD1, RECQL5, FRMPD2, NUDT22, CLCA1, OGG1, MAGEB2, TRDN, SETX, MOB3A,
CNTN4, PLIN5, NR0B1, SYPL2, PLSCR3, R3HDM2, TAS1R2, RBM12, NIBAN3, SH3TC2, RMND1, MLXIPL, PDE4D, MYL11, ITGAD, USP3, RBM15, LMF1, NPPB, MYH13, GABRB3, MYO1A, EIF3A, IRF8, DRC5,
ZNF799, SHBG, GOSR1, TCF25, CACNG7, ASTN1, UGT1A9, PARP10, CLIC3, KIF21A, DMRTB1, FADS6, PWWP2B, LMBR1L, RAB26, PSG11, FKBP15, PICK1, PHRF1, RAI14, RHOT1, TP53BP2, OR14J1, RPS12, SYNJ1,
FLII, GCLC, ATP8A1, GTPBP1, ARRB2, RNF39, H4C13, CD44, GREB1L, ZNF461, PCDHGA6, LRFN1, PALM2AKAP2, SPSB1, ZNF507, EDN1, SLC5A8, SMUG1, SPON1, SULT2B1, KCTD3, IFNA4, KIRREL3, VRK2, SRD5A1,
MED15, LIX1, PDXDC2P-NPIPB14P, PSMG2, AP2A2, SACK1G, PSMD7, COX7A2L, PLXNB3, TMEM132D, PLEKHA2, BBS4, KRTAP13-3, ICAM3, OR13C4, INO80, LAMB4, TMEM217, FPGS, SLCO2B1, TRAFD1, HYLS1, BBS5, NID1, SEH1L,
RRP8, PLA2G1B, KRIT1, GABPB1, EEA1, CUL9, BTN1A1, RBM26, PRELP, OR11A1, UBAP2, TSPAN2, MAP10, EMC1, OLR1, KCNF1, PLAGL2, RHOV, SPATA21, ZFYVE19, ZNF202, TNR, KIAA0319L, CDHR3, RRAGD,
RNF43, SPAG1, SETBP1, SERPINF1, GCNA, MTNR1B, ZNF276, KLRG2, GRB10, DSEL, NSUN5, SLC17A5, TAP2, KCNMA1, LRP8, PCDH19, TRHDE, CSF1R, SLC38A10, TRAIP, NDUFV1, SLC25A45, CD19, OR14A16, ZNF133,
SMYD1, UGDH, TMCO6, UBL7, RRP9, MED8, MITD1, MAPK13, MMACHC, ZFHX3, MAU2, PBRM1, ALAS1, GMPS, RET, OPRK1, IRAK2, RFNG, IGLON5, DENND4C, CAMK1D, TCEAL6, SLC7A4, PRDM9, ZFPM2,
NCKAP1, PAQR6, BCL7A, FERMT2, CPNE1, RIN1, ZMYM4, GTF3C5, CYP11B1, ANKRD36, AQR, FNBP1, WDR59, EEF1A2, IGSF9B, ARL4A, ESYT1, SLC22A5, HSPA1B, DAAM2, NOP2, LAMC3, CRISP2, INSR, ADAMTS12,
SCO2, E2F1, TAS2R4, KALRN, DAZAP1, CFAP74, CACNA1B, ARRDC2, TBC1D10C, SMYD4, NSUN7, MRPL4, DSPP, BSG, CEP170, NOP53, CUBN, CDC42EP1, PAN2, BTBD8, TEX11, KLC4, DIP2C, TNFAIP6, CCDC85A,
USP43, MXI1, SLC6A15, MARK3, CENPU, PKNOX1, ZPBP2, THAP12, CSN2, FAM186B, RUFY3, GPR146, SMAD7, SPAG9, ZNF648, SLFN11, NF1, ATCAY, ZC3H7A, ROBO3, XPO5, AP1B1, TRAF1, SOX30, GDF3,
OR10G7, ANO7, CLIC1, B4GALNT4, PDE10A, RAB34, CHAD, YWHAE, GDF5, OR2T33, NHLRC2, SEPTIN6, MBD2, DIAPH3, RASD2, WFS1, CMBL, CDC25B, KIF9, KRTAP4-4, UEVLD, NASP, ARHGAP42, BRWD1, ENTREP3,
H2AC20, SSH1, ERG, SAMD11, ZNF71, LFNG, SARM1, UPK3B, FLNB, GALNT12, LYRM1, ANKHD1-EIF4EBP3, UBE2Z, TARBP2, DSC1, MINAR1, SLC27A1, GLMN, UGT8, TAS1R1, ZNF253, SPOCD1, CEP78, ASXL3, TDO2,
ABCC12, P4HB, TMPRSS3, NMT1, CYB5R3, FANCA, VTI1B, MMP7, PRMT7, ADAM29, IRAK4, SPATC1, GET3, PLPP5, DNAAF19, NUCB1, UPK1B, HECTD1, GALNT18, GFPT1, CCDC86, PPP1R13L, MBOAT1, ACTN1, HOXD13,
BAZ1A, TAOK2, GBA1, CEP55, FOXN3, ACE, ZNFX1, TUT1, ECHDC2, VSTM4, TBCE, CHD5, ELMOD3, RCHY1, TMEM140, USP39, FASTK, PCYT1A, DNAAF10, SLCO3A1, UVSSA, STRBP, CCNDBP1, ZC3H18, SURF4,
PMP2, KCNQ2, OR10H1, RGS8, ZNF341, PSD2, IL6, SOX9, ZNF572, LMTK1, BMP2, ANKFY1, PLOD1, DDX39B, OR2J1, UBE2D3, LRRC52, WWC3, FERMT3, YBX2, SLC5A5, MUC19, SEMA6D, GJC3, IL1RAPL1,
DVL2, CTSH, KNG1, PRPF38A, RTN4, ASCL1, GOLGA2, LAMA1, RPS19BP1, TMEM128, NSF, CCAR2, MLLT6, BAIAP3, SOCS7, SMPD4, RBMXL3, ANXA1, CDYL, ELANE, MLXIP, KREMEN1, TLX3, PKD1L1, USP19,
TAF1, CCDC144CP, DHX38, COL22A1, DOLK, NINJ2, CHRM4, F5, CSMD1, CXXC1, EIF1AD, TPRKB, CCDC144NL, DENND5A, SLC25A23, SSU72, OVGP1, UTP20, ZNF841, CHMP1A, NOD1, VWA5B1, PCDH1, SAMD1, HDHD3,
VARS1, UBA6, XPO4, NUP188, COBLL1, SREBF2, PCK2, KRT9, IQGAP3, GAREM2, TAFA5, RHOD, CBFA2T3, KCNQ1, CYFIP2, KRT32, BLTP2, CACNB4, PHYKPL, WDR72, ODAD2, SLC3A2, MUC1, AMBN, GRM6,
UQCRC2, ATP6V1B1, MAP3K5, PKN1, PRKG1, THOC6, AFG3L2, PCDHA7, NUMBL, USP33, BSPH1, ZNF324, FGA, PCDHA4, ZNF385A, PABPC1L, SLC12A5, ATF2, SLC41A1, SRP68, UCHL3, IL4R, ARHGAP6, USP36, RPTOR,
PDCD10, INSM2, SMARCE1, GRAMD1B, CBLN3, CCRL2, RBMS3, FCHO1, SEMA4C, ITGA3, SMARCD2, TIMM44, ILF3, MCM3AP, GPC2, EFCAB9, PSMD4, STXBP3, CAMSAP2, NEMP1, ACSF2, IDUA, EPSTI1, CCDC97, SPTBN4,
COL15A1, FMNL3, PTPRH, ACTR3, BDKRB2, NOL6, SLC39A3, TMEM44, MTFR2, TEKT3, GAN, CREB3L4, WFIKKN1, SEMA6A, CDH16, FAM168A, KLHL36, MFN2, LHX4, UBE3C, ATP5MGL, TPST1, FBXO43, MYL3, NPY4R,
NFE2L2, ITGB4, FRMPD3, GALNT10, SIT1, CTDSPL2, CCDC9, PDIA3, ADAMTS13, CENPF, CAMSAP3, MARCHF3, TOPBP1, RGS10, TRMT61A, ALX1, LPA, PAQR9, SLC18A3, MYPN, KDM2B, BAG4, FAM13C, MTCL2, PUM3,
CETN2, TLN2, HIF1A, DDX3X, OR52H1, PGPEP1L, ZNF438, PYHIN1, DBNL, ZDHHC1, ADCY6, PCLAF, KCTD13, ZNF141, ZNF217, PSMD1, MAN1C1, PLEKHA4, CLDN11, PIH1D1, HYCC1, POLE2, ITIH5, ZC3H10, PITX1,
AP4S1, TYR, EIF3B, TMEM201, DBF4B, CSMD3, KRT19, ENG, NME2P1, NLRP2, PCDHB6, SLC16A7, CYP24A1, PMFBP1, XAGE5, NAE1, SORCS2, ZNF668, PTN, RAC1, SASH1, HSF5, NRN1L, WDR46, HLA-DOB,
NTHL1, AARSD1, ZNF483, CYP3A4, CCND2, WIPF3, PTPRO, OVCH1, TRIP13, IRAG1, ELOA3P, YPEL2, BACH1, SCN4A, ANLN, KCNJ3, CMYA5, SIGLEC12, TTC21B, ADGRF2P, RASSF9, MYOM2, TBC1D10B, BAP1, TCOF1,
RHOH, TARS1, H2AC11, IQGAP1, CBS, BLTP1, TXNDC2, ADAMTS19, UPF1, CACFD1, INVS, HOOK3, BRAP, DDOST, KASH5, AGO3, ASAP1, GABRA1, CORO2B, RSRC2, ZYG11A, ABCC5, DMXL2, GAK, SLC1A5,
CEP68, YTHDF1, VPS33B, MMP24, ENO1, DNMT3A, ZC3H7B, CHD2, SELENOV, IRAK1, PPCS, THBS3, KIF22, IL1R2, PNPLA6, TRIM47, ZNF649, NOTCH1, AP1M1, TMIGD2, CHD3, DPP9, KCNV2, MAZ, MUC16,
MERTK, AKAP6, MAPK15, ANO9, LMAN1L, CACNB1, LHFPL2, ALOX15B, RELCH, BCDIN3D, METRNL, ZNF268, CSF3, HUWE1, MLYCD, ZBTB4, MYOZ3, ARMCX2, GIT2, MMS19, OR2B2, MFSD6, PCDHB2, WDR35, CALHM4,
DNAH3, HCN1, PHC1P1, ENPP1, APBA3, C2CD5, MAGEC1, ANKRD35, POLD2, DZANK1, SMAD9, CLDN7, EDF1, CNBP, GOLGA6B, COPB2, ATAD5, GDPD3, ITSN1, IPO8, NALCN, ZDHHC15, OR5K3, ETNK1, DRC8,
NOTCH4, CHRM1, PIGO, GRK2, TMEM132C, OVCH2, IFT52, ANO5, ZNF318, RCCD1, KBTBD7, FUT7, GSTM5, B3GALT4, ZSWIM8, TNFRSF9, NEK1, ARHGAP35, RELN, MEN1, SLC52A2, ABHD17A, NEK6, KRT33B, GEMIN7,
KRT74, SLC7A8, TNK1, CRB1, PCDH8, PYGB, TRIM65, PROX2, UBTF, GEMIN5, ZNF225, SRGAP2, LST1, DPYSL3, DXO, CELF1, SYN3, MBNL1, MYEOV, TRAPPC8, YIPF1, AQP1, AKAP10, ADAMTSL5, NEK10,
FAM110B, ZNF781, AP3D1, EEF2K, ELMO3, DDX4, TMEM9B, FNDC4, DDA1, ARHGEF2, TTLL13, L1CAM, ANKK1, PIK3C2G, HCN2, TJP1, CPNE6, GSAP, CFHR1, LILRA6, PLK4, ACADM, FRMD3, P4HA3, TIGD3,
TCFL5, HEXA, SPTLC1, CRABP1, RAB6A, HYI, FOXO1, GPR101, ESPL1, H1-6, KRT85, NSRP1, CHD8, ACLY, PRICKLE3, CHD7, MTR, TTLL6, BRSK1, USP11, GPT, SENP5, H4C5, KHSRP, PAGE2B,
CNTNAP5, TECTA, FAM221B, DGKQ, RASL12, PANX2, DDX60L, KRTAP10-5, ENTREP1, RP1, BICDL2, PSMC2, ANO4, DMD, SIGIRR, MPPE1, POLA1, TRAF7, APBB2, CTNNBL1, ZNF135, SGSM3, SPON2, OR4A16, TBCB,
NLRP1, HADHA, PLCH1, HSD11B2, SNX8, LINGO3, VGF, TDP2, LRP6, UNC80, OR1B1, ELOC, LRRC3, TRAM1L1, GIPC1, RNF19B, ARHGEF17, CHID1, HLA-E, NAA25, CP, FDXR, SLC12A7, ZNF462, RPL28,
MFSD12, ZNF407, PRAME, MAN1B1, PEX10, OCRL, SIGLEC6, CD248, FLG, RPAP1, INTS14, SLC37A3, RNFT2, SLITRK6, TAS2R1, PRSS23, RNF114, ZBTB7C, CCDC74A, HIVEP2, ARHGEF33, ATL1, USH2A, BAAT, GIN1,
COL1A1, CABP1, KDM4B, TMEM109, TTN, XPOT, ADD3, PDP2, DRD2, ITGB7, USP31, HYDIN, HCFC1, MAPKAPK2, ERICH6, ZMYND12, AMACR, CXCL6, SALL1, MRPS14, TLK1, PCDHGB1, CEP350, POU2F1, HS3ST4,
ISLR, IGFN1, HYAL3, PGAM1, SFXN3, CNOT6L, PDHX, LMTK3, CORIN, COL18A1-AS1, PRR23B, NCALD, CDH15, ZNF592, SEC24B, PRR14, ZNF57, SLC4A1, CACNA1H, GPNMB, INTS5, KATNA1, LGALS3BP, MRPL57, REG1B,
RNF32, SPATA13, PADI3, PCDH15, ZNF33B, ODC1, CDH23, NEIL1, CNNM4, CDK11A, NOVA2, POP1, DMC1, CA11, TRPM3, CACNA2D1, PTPRJ, ZCCHC24, NECTIN3, MED13, LUC7L3, ESRP2, ANKRD13B, NNT, BCKDK,
MATCAP2, ICAM2, BAIAP2L2, TMEM69, ADGRL3, KRTAP20-2, MYCBPAP, TPRG1L, MAST4, ENO4, AGRN, KRT8P11, DDX49, WT1, QTGAL, CPNE8, NISCH, IPO7, GRAMD1A, ZDHHC7, NPHP3, PRKCH, CCDC106, SLC41A2, MUC5AC,
GARRE1, DOCK2, KANK2, AOC3, THBS2, MEIS2, MET, P3H4, ZNF516, CYP2B6, ZNF850, HYOU1, MGAT3, H1-5, PRSS27, ZNF787, SNX19, BAG1, SLC2A4RG, NEK4, ZNF282, KCNA5, TTC27, UGT2B28, MAP3K12,
STC2, SVIL, CHRND, NDUFB10, MED16, PEG3, ZNF365, SBF2, HSD17B1, FCRL4, NINL, DLG1, SERPINE1, TIMP2, NAGA, ZBTB17, GNL2, SEC31A, CCDC60, PLPP4, NOTCH2, PROX1, CA1, DNAH14, GABARAPL3,
ARHGAP31, UNC13A, TRIM9, ANAPC11, XKR4, PYGM, FBLIM1, PNLDC1, ZBTB34, SACK1E, URGCP, MARS1, SYNPO2L, ASGR1, RNF168, APPL2, DPEP2, BTBD6, KDM1B, TCF12, ITGAL, SLC35H1, MYO3A, TRIM16, SLC6A8,
KCNC4, PIBF1, SLC6A9, MBLAC2, DDX12P, JCHAIN, PRKCSH, NOX5, HOXA13, MKRN1, EFCAB14, TBL2, RNASE9, ZNF831, CLIC4, RNF41, NBEAL2, KIF3A, ZNF2, SAP30, CDH9, TPRX1, INTS4, ZIM2, MAP2K1
